# ZNF346 (zinc finger protein 346)

Organism: Homo sapiens
Source: ChEA3 tissue library, upper GI
Content: genes co-expressed with the factor in samples of this tissue

Co-expressed genes (300):
TERF1P1, TKTL1, LINC01556, ZNF602P, RP11-713H12.1, LPA, RP11-119H12.4, HMGN1P15, RP11-1060J15.3, TBX22, AC017079.4, ATAT1, EEF1B2P8, BRD9, CGA, P2RY10, RP11-396M11.1, CLCN3P1, ASTE1, PABPC1L, HPDL, TCEAL5, EIF4A1P9, FRG2, MS4A14,
RPL23AP52, RPS24P17, RPS2P55, FUNDC1, SERTM1, RPL6P8, LEAP2, ARAP3, TAF1L, RPS18P13, MSANTD2, RPL17P22, ABCG4, RP4-778K6.1, GJC3, SAFB2, ADGRV1, USPL1, JAKMIP2, ITK, PRDM15, ENO1P1, ZNF821, DNAL4, RP3-468K18.5,
RP11-889L3.4, PSMC3, PDS5B, RP11-175B9.3, FAR2P3, PRSS48, MTMR7, FRG1CP, NSD3, AGBL3, RP11-54D18.4, ZBTB6, ADAM11, DNM1, FRA10AC1, ORMDL1, ANTKMT, MEX3A, GDAP1L1, KLHDC2, PCDH17, SOX4, MLST8, RP11-307I14.2, ARID3B,
ATXN1, KCNG4, TEFM, CCDC77, RPLP1, MOBP, RPL18P10, GAGE10, AC113404.1, RPL18AP16, COX6B1, METAP2, RP3-403A15.5, PLEKHJ1, DND1, RP11-12A20.6, RP11-350E12.5, RAD9B, RP11-77K12.7, DNAJC18, MTX3, AJAP1, MRPL23, EXOSC8, KIAA1143,
MOGAT1, GLULP5, TMEM121, LGSN, CTD-2515H24.1, DIPK2A, SNX15, RP11-435I10.4, OFCC1, IFNW1, REEP2, NPIPA7, RP11-369K16.1, ZNF500, TATDN3, PKNOX1, GLYATL2, CASQ1, PAFAH2, EFCAB3, ACER1, TASL, DNAJC28, ZNF565, ENPP3,
YEATS4, GBE1, FRMD1, HSD17B3, RP13-685P2.7, GCSAML, AKR1B10P2, LSM3P5, SGK3, ANKRD39, EPS15L1, RP11-25I15.1, IARS2P1, C1orf21, ZNF670, TMEM8B, TRIM45, VAV1, RNF130, KRT8P12, EXD3, RNF34, MTND2P18, SRPK3, CATSPERT,
MRTO4, TMEM192, ZNF19, EMSY, AKAP17A, SCRN3, ANKRD2, RP11-7G12.1, LRIG3, SRSF10P1, HPF1, NPY1R, PGBD2, AC244489.1, RPS25, RPS18P12, NPIPA8, NXNL1, ACSBG1, AC023491.2, SLC66A2, CAMLG, FAM43A, VAMP2, DECR2,
OLA1P2, AC002310.17, TRMO, RP11-176H8.1, ACY3, KDM4D, RPS23P9, SDC2, SIRT4, MPP3, MEIS1, CSRNP2, SNX2, SARS2, RPAIN, ZNF112, KCNN1, PLCB1, RP11-159H3.1, MTND2P22, ZNF644, FAM131B, TRERF1, SH3RF1, RARS1,
RPL17P20, TMEM38B, HNRNPA1P67, RP11-1264N5.1, EXOC5, SMIM11, PPY, RBP1, PDK2, DCAF4L1, COX18, RP11-124L9.2, BTF3L4, PGAP1, PTMAP4, CCBE1, ANO10, SNX8, ELAPOR2, ECEL1P1, SPMIP8, DMAP1, SMIM7, SNRPGP14, STRADA,
AC000374.1, AHDC1, HNRNPCP6, VPS29, RPS16P8, ARGFX, ABHD14A-ACY1, RP11-366L18.1, PDXP, CACNA1F, GPHRA, KCTD16, RPL15, CMPK2, NCMAP, CHRM5, TERF2IP, RP11-403N16.5, CD3G, TMEM126B, RP11-220D10.1, GPC6, CADM2, PNRC1, ZNF143,
KCNE4, LSM14A, QTRT1, C1orf146, MAPKAPK5, FBXW12, TRIM60, GNAQP1, MYLK3, HRH3, MTCYBP28, MRPL9, RPS14, AC011742.3, CTAGE15, CTD-2554C21.2, XXBAC-B444P24.10, HMX2, ABCD4, ITGA2B, CHRNB4, OOEP, ZNF334, LL0XNC01-116E7.1, RP11-118H4.1,
AC092638.2, EIF4A2P3, HDIP1, ZNF266, OGA, H2BW2, TBC1D7, NEUROD4, L3MBTL1, GKAP1, LRRC9, ESYT3, THAP10, CDK15, CIAO2A, ATP6V1G1, ASXL3, AP000350.6, FUNDC2, ZNF197, SBNO1, DMAC1, PLGLB1, FAM180B, FDX1P1
